# glycolate biosynthetic process

Organism: Drosophila melanogaster
Source: Gene Ontology annotations
Aspect: biological process
Evidence codes: IBA biological aspect of ancestor

The chemical reactions and pathways resulting in the formation of glycolate, the anion of hydroxyethanoic acid (glycolic acid).

Genes annotated directly (2):
- dj-1beta (dj-1beta): involved in, IBA
- DJ-1alpha (DJ-1alpha): involved in, IBA

Identifier: GO:0046295
Synonyms: glycolate anabolism; glycolate biosynthesis; glycolate formation; glycolate synthesis
Parent terms: is a glycolate metabolic process; is a primary alcohol biosynthetic process; is a monocarboxylic acid biosynthetic process
